# Abnormal phalangeal joint morphology of the hand

Organism: Homo sapiens
Source: Human Phenotype Ontology gene annotations

Genes with this phenotype in their diseases (1):
- CFTR (CF transmembrane conductance regulator): Aquagenic palmoplantar keratoderma (ORPHA:498359, occasional)

Further genes annotated to more specific terms (238):
ACTG2, ADAMTS15, ADAMTS3, ADAMTSL2, ADAT3, ALX1, ALX3, ANTXR2, APC2, ARID1B, ARPC4, ASPN, ASXL3, BCL11A, BCOR, BCR, CANT1, CAPN3, CASZ1, CCBE1, CCDC22, CCN6, CD244, CDC45, CDC6,
CDT1, CHRNG, CHST3, CIITA, CLCF1, COG5, COL11A1, COL11A2, COL12A1, COL17A1, COL1A1, COL2A1, COL6A1, COL6A2, COL6A3, CRKL, CRLF1, CSGALNACT1, CUL4B, DHODH, DLL3, DOK7, DST, DVL1, DVL3,
EFNB1, EMG1, ERCC1, ERCC2, ERCC5, ERCC6, ERI1, EZH2, FAT4, FBN1, FBN2, FBXO11, FBXO22, FBXO28, FEM1B, FERMT1, FGD1, FGF9, FGFR1, FGFR3, FKTN, FLNA, FZD2, GABRD, GDAP1,
GDF5, GJA1, GLDN, GMNN, GNPNAT1, GNPTAB, GON7, GPC3, GPC4, GPKOW, GTPBP2, H4C9, HES7, HINT1, HOXD13, HSPG2, IDUA, IGHMBP2, IL10, IPO8, KAT6A, KAT6B, KCNAB2, KCNK9, KDM5B,
KDM5C, KIF21A, KRT14, L1CAM, LAGE3, LAMB3, LFNG, LIFR, LMBR1, LMNA, LUZP1, MAFB, MAGEL2, MAP3K7, MAPK1, MATN3, MAU2, MBTPS2, MED12, MED25, MEGF10, MEGF8, MESP2, MKS1, MMP2,
MMP23B, MORC2, MUSK, MYBPC1, MYH3, MYL11, MYOD1, NAA10, NALCN, NEDD4L, NFKBIL1, NLRP3, NOD2, NOG, NR4A2, NSD1, NUP107, NUP133, NUP88, NXN, OCRL, ORC1, ORC4, ORC6, OSGEP,
PAX3, PCGF2, PDPN, PEX1, PEX6, PIEZO2, PIGL, PLOD3, POLR3A, POLR3GL, PRDM16, PRG4, PRKCZ, PSMB8, RAB23, RAB33B, RAB3GAP1, RAPSN, REL, RERE, RIPPLY2, ROR2, RPL10, RTTN, SALL4,
SCARF2, SCN4A, SH3PXD2B, SHH, SKI, SLC18A3, SLC22A4, SLC26A2, SLC29A3, SLC35A2, SLC35A3, SLC39A13, SMAD2, SMAD3, SMARCA2, SMARCA4, SMARCAD1, SMC1A, SMG9, SMOC1, SPEN, SUZ12, TAF4, TBC1D2B, TBR1,
TBX2, TBX3, TBX6, TCTN3, TDO2, TFR2, TGDS, TGFB2, TGFB3, TGFBR1, TGFBR2, TLK2, TMEM70, TNNI2, TNNT3, TOR1AIP1, TP53RK, TPM2, TPRKB, TRAPPC2, TRPS1, TRPV4, TUBA1A, TUBB3, TWIST2,
UBE4B, UPF3B, WDR4, WDR73, WFS1, WNT5A, WSB2, XPO1, XYLT1, YRDC, ZDHHC9, ZMPSTE24, ZNF407

Identifier: HP:0006261
Synonyms: Abnormality of phalangeal joints of the hand; Abnormality of the small joints of the hand
Parent terms: is a Abnormal finger phalanx morphology
Child terms with annotated genes: Narrow small joints of the hand (1); Osteoarthritis of the small joints of the hand (6); Limited interphalangeal movement (3); Soft tissue swelling of interphalangeal joints (1); Enlarged metacarpophalangeal joints (1); Limited mobility of proximal interphalangeal joint (1); Prominent interphalangeal joints (7); Enlarged interphalangeal joints (6); Interphalangeal joint erosions (6); Swelling of proximal interphalangeal joints (2); Camptodactyly of finger (214)
